# serine-tRNA ligase activity

Organism: Xenopus laevis
Source: Gene Ontology annotations
Aspect: molecular function
Evidence codes: IEA electronic annotation

Catalysis of the reaction: ATP + L-serine + tRNA(Ser) = AMP + diphosphate + L-seryl-tRNA(Ser). Also catalyzes the formation of L-seryl-tRNA(Sec) from tRNA(Sec), the special tRNA for selenocysteine.

Genes annotated directly (3):
- sars1.L (seryl-tRNA synthetase 1 L homeolog): enables, IEA
- sars1.S (seryl-tRNA synthetase 1 S homeolog): enables, IEA
- sars2.L (seryl-tRNA synthetase 2, mitochondrial L homeolog): enables, IEA

Identifier: GO:0004828
Synonyms: seryl-tRNA synthetase activity
Parent terms: is a aminoacyl-tRNA ligase activity
